Organism: Homo sapiens
Source: ChEA3, GTEx co-expression library
Content: the 300 genes whose expression follows the factor's most closely across GTEx samples

Co-expressed genes (300):
MAGEC2, SSX3, TOPAZ1, MAGEA3, MAGEA1, PASD1, DAZL, MAGEA4, MAGEC1, RBMXL3, SMC1B, FMR1NB, SYCP3, ESX1, TSPYL6, DCAF4L2, TFDP3, PPP4R3C, C18orf63, MAGEB6, PRR23A, SYCP1, PRAME, MEIOSIN, DMRT1,
DCAF4L1, MAGEA6, MAGEB2, DPEP3, TEX101, PRDM9, MEIOB, PAGE1, ACTL8, ASZ1, TKTL1, TRIM60, SPO11, LUZP4, RNF17, DMRTC2, ZCWPW1, RAD51AP2, CCDC172, ANHX, MAGEB10, RBM46, TEX14, TERB1, PRR23B,
FBXO47, STAG3, MORC1, TEX19, HORMAD1, PIWIL2, PAGE5, TDRD1, MAJIN, CCNB3, C5orf47, DCAF8L1, DDX4, STK31, RBM44, ZNF541, ANKRD31, MAGEA10, TDRG1, TDRD12, TAF7L, MAGEB1, SSX1, DMRTB1, TDRD5,
SLC25A31, PNMA6E, LINC01019, HORMAD2, TRPC5OS, CCDC73, VCX3A, SAGE1, MOV10L1, KDM5B, NPAP1, FKBP6, FOXR2, REDIC1, SYCP2, LINC01206, TRIM71, MAGEB4, EID3, LIN28B, DDX43, KDM1A, MEIOC, MAGEA11, NUP188,
C19orf84, PSMA8, TSPY2, TUBB4B, DCAF12L1, ZNF729, PRDM7, CST9L, MAGEB3, TEX30, OTUD6A, PRRC2A, NAA11, FOXR1, RAD9B, SPATA22, WDR62, IHO1, KCTD19, NR6A1, CHEK2P2, RBMXL2, RHOXF2, PIWIL1, HENMT1,
SENP1, IFT122, ZPBP2, HSF2BP, GSTM3, KIAA1210, KASH5, PPM1G, PAGE2, TESMIN, LINC01148, DEFB119, EXD1, KIF24, ZNF560, GGA1, INCA1, CT55, MAEL, ISYNA1, DEFB123, OOSP2, SLC25A3P1, FATE1, CMTR1,
SPDYA, LINC00837, NUP210L, BTBD18, MAGEB16, REEP6, KRABD1, GLUD2, SYNGR4, FAM9A, SEPTIN14, DNAH8, CCDC158, TKTL2, PHF7, HERC5, DNAJC5G, TCAM1P, MRGBP, LINC01606, SYCE1, HSF5, BOLL, ADAD2, VCX2,
PRSS38, KDM4D, TERB2, SHCBP1L, BRD8, WDR87, BAG6, PRR19, ZNF473, GDPD4, REXO5, LINC00879, NANOS2, SUPT5H, TUBA3C, LDHAL6B, SBNO1, RAD17, MEX3B, SAYSD1, CT47B1, TUBA3D, LINC01838, EZHIP, LINC00564,
SRRM2-AS1, PRND, SCAND3, TDRD9, LINC00567, DSCR8, TBL2, COX8C, CCDC87, TTC21A, CETN3, SPESP1, PHF8, POM121L2, ASB9, TEX15, ATP8B5P, AURKC, LINC01692, C5orf58, LINC02116, COX6B2, GLB1L, CCDC157, AGBL5,
C9orf43, SYCE3, GPR137, DNAAF8, HDGFL1, TSPY1, SAP130, DOT1L, STRN4, CCT2, ZPBP, SHOC1, SYCE2, YBX2, KRT18P55, TRIP12, PKMYT1, C2orf78, FBRS, XRCC6, EPPIN, LEF1-AS1, PLEKHG4, BUD23, TOMM34,
NUP214, LINC02901, FAM228A, RTL9, LINC00654, CCER1, SPATA33, DNM1P46, GTSF1, SLC52A3, SLC6A10P, RHOXF2B, FAR2P1, LINC00905, ADAM2, TSPYL5, CATSPERE, RPL39L, IQUB, PABPC3, LINC01815, ACR, SRRT, PRR23C, LINC00661,
LRRC36, TDRD6, LRWD1, PRM1, LINC01015, USP29, ACRBP, CCDC150, ZNF723, DRC10, CUL3, ATP8B3, RNF32, CCHCR1, SOX30, SPINK2, TSGA10, PRPS1L1, GAB4, BRDT, MARCHF11, RPL10L, SLC9B1, TSPY10, FAM186B

Transcription factor: CTCFL (CCCTC-binding factor like)
